GO term: methenyltetrahydrofolate cyclohydrolase activity
Species: Candida albicans SC5314
Database: Gene Ontology annotations
Description: Catalysis of the reaction: 5,10-methenyltetrahydrofolate + H2O = 10-formyltetrahydrofolate.
Identifier: GO:0004477
Synonyms: 5,10-methenyl-THF cyclohydrolase activity
Parent terms: is a cyclohydrolase activity
Aspect: molecular function
Evidence codes: IBA biological aspect of ancestor

Genes annotated directly (2):
- MIS11 (trifunctional formate-tetrahydrofolate ligase/methenyltetrahydrofolate cyclohydrolase/methylenetetrahydrofolate dehydrogenase): enables, IBA
- MIS12 (Mis12p): enables, IBA
